# positive regulation of glycoprotein biosynthetic process

Organism: Homo sapiens
Source: Harmonizome dataset GO Biological Process Annotations 2023
Set type: biological process
Association: gene-biological process associations from curated gene annotations
Measurement: association by literature curation

Any process that increases the rate, frequency, or extent of the chemical reactions and pathways resulting in the formation of glycoproteins, any protein that contains covalently bound glycose (i.e. monosaccharide) residues; the glycose occurs most commonly as oligosaccharide or fairly small polysaccharide but occasionally as monosaccharide. (Gene Ontology, GO_0010560)

Genes (14):
CCL21, GOLGA2, SLC51B, SLC2A10, IGF1, SOAT1, ALG10B, IL33, CCL19, ABCA2, CCR7, RAMP1, PLCB1, CHP1

Link: http://amigo.geneontology.org/amigo/term/GO_0010560
